# chrX 19146294 19146971

Organism: Mus musculus
Source: miEAA, miRBase Cluster precursor

microRNAs (2):
- mmu-mir-221
- mmu-mir-222
